absent molars
Mus musculus, Mouse Genome Informatics, Mammalian Phenotype annotations of single-gene genotypes

absence of the most posterior teeth located on either side of the jaw, and characterized by a large crown and broad chewing surface

Identifier: MP:0003931
Parent terms: is a decreased molar number

Genes whose perturbation gives this phenotype (7):
- Traf6 (TNF receptor-associated factor 6): Traf6<tm1Mak>/Traf6<tm1Mak> PMID:10215628
- Wnt10a (WNT family member 10A): Wnt10a<tm1.1Smr>/Wnt10a<tm1.1Smr> PMID:28589954
- Pax9 (paired box 9): Pax9<tm1Rbal>/Pax9<tm1Rbal> PMID:9732271
- Lef1 (lymphoid enhancer binding factor 1): Lef1<tm1Rug>/Lef1<tm1Rug> PMID:7958926
- Edar (ectodysplasin-A receptor): Edar<Dl-slk>/Edar<+> PMID:270322; Edar<Dl-slk>/Edar<Dl-slk> PMID:544312
- am3: am3/am3 PMID:14514757
- Msx1 (msh homeobox 1): Msx1<tm1Bero>/Msx1<tm1Bero> PMID:16330189
